# transketolase activity

Organism: Rattus norvegicus
Source: Gene Ontology annotations
Aspect: molecular function
Evidence codes: IBA biological aspect of ancestor; IDA direct assay; IEA electronic annotation; ISO sequence orthology

Catalysis of the reversible transfer of a 2-carbon ketol group (CH2OH-CO-) from a ketose phosphate donor to an aldose phosphate acceptor.

Genes annotated directly (3):
- Tkt (transketolase): enables, IDA PMID:16116031; IDA PMID:17447164; IDA PMID:2843500; IEA; 2 more
- Tktl1 (transketolase-like 1): enables, IEA; IBA; ISO
- Tktl2 (transketolase-like 2): enables, IEA; IBA

Identifier: GO:0004802
Parent terms: is a transketolase or transaldolase activity
